# complement component 7 deficiency

Organism: Danio rerio
Source: Alliance of Genome Resources disease annotations
Evidence codes: IEA electronic annotation

A complement deficiency that is characterized by recurrent bacterial infections, has material basis in mutation in the C7 gene.

Associated genes (2):
- c7a (complement C7a): implicated via orthology, IEA based on C7 (Hsa)
- c7b (complement C7b): implicated via orthology, IEA based on C7 (Hsa)

Identifier: DOID:0060300
Synonyms: C7D; C7 deficiency; C7-RELATED CONDITION; C7-RELATED DISORDERS
Parent terms: is a complement deficiency
